CD28 co-stimulation
Homo sapiens, miEAA, miRPathDB Reactome mature

microRNAs (23):
hsa-miR-125a-5p, hsa-miR-654-3p, hsa-miR-143-3p, hsa-miR-29b-3p, hsa-miR-625-3p, hsa-miR-133b, hsa-miR-155-5p, hsa-miR-96-3p, hsa-miR-184, hsa-miR-376c-3p, hsa-miR-100-5p, hsa-miR-221-3p, hsa-miR-193a-5p, hsa-miR-224-5p, hsa-miR-146a-5p, hsa-miR-29a-3p, hsa-miR-205-5p, hsa-miR-497-5p, hsa-miR-126-3p, hsa-miR-2054, hsa-miR-302b-3p, hsa-miR-422a, hsa-miR-124-3p
